Relations of Homo sapiens ATP6V0A4 in MSigDB transcription factor motif sets, through Pathway Commons

ATP6V0A4 has its expression controlled by AR; CRX; ESR1; GATA6; HNF1A; PITX2; RUNX2; TCF3; ZEB1; ZIC1.